Gene set: Lung-macrophage
Species: Homo sapiens
Database: Harmonizome dataset Tabula Sapiens Gene-Cell Associations
Description: macrophage from lung associated with CL_0000235 (Tabula Sapiens)
Set type: cell type
Association: gene-cell type associations by differential expression of gene across cell types
Measurement: gene expression by RNA-seq

Genes (100):
FTL, CTSD, GCHFR, CTSC, RMDN3, CTSZ, GRN, ACP5, HLA-DMA, DNASE2, NCEH1, HEXB, HLA-DPA1, LY96, HLA-DRA, FUCA1, ASAH1, CXCL16, ALOX5AP, B2M, UBASH3B, GM2A, SAMD9L, SLC15A3, APOE,
GPR137B, SOAT1, HLA-DMB, HEXA, APOC1, FAM89A, PPT1, C1QB, LAIR1, CYP27A1, MMD, PLA2G15, BLOC1S2, MFSD1, SLC29A3, GPX1, ABCG1, SLC38A6, C1QA, TRPV2, IFIT3, FCER1G, GPNMB, PLD3, SCPEP1,
FCGRT, RNF13, TYROBP, SNTB1, APH1B, TREM1, IFI44L, SNX10, GNS, CTSB, TEX14, CD74, ACER3, GAA, TM6SF1, MCOLN1, LGALS9, LGALS3, EPSTI1, SGK3, PARP12, RNASET2, CTSA, MARCO, TMSB4X,
CYBA, CREG1, ARHGAP18, SDCBP, CES1, HLA-B, OPN3, SLC35F6, FLVCR2, KCNAB2, ZMYND15, HAVCR2, AMIGO2, LAMP2, ZNF589, CORO1C, GLUL, TFRC, MS4A4A, ATP6AP1, ARRDC4, LAMP1, M6PR, OASL, HMOX1
